Disease: spermatic cord torsion
Species: Homo sapiens
Database: Rat Genome Database disease ontology annotations
Description: The twisting of the SPERMATIC CORD due to an anatomical abnormality that left the TESTIS mobile and dangling in the SCROTUM. The initial effect of testicular torsion is obstruction of venous return. Depending on the duration and degree of cord rotation, testicular symptoms range from EDEMA to interrupted arterial flow and testicular pain. If blood flow to testis is absent for 4 to 6 h, SPERMATOGENESIS may be permanently lost.
Identifier: DOID:11996
Synonyms: spermatic cord torsions; testicular torsion; testicular torsions; torsion of testicle; torsion of testicular cord; torsion of testis
Parent terms: is a testicular disease; is a male reproductive system disease
Evidence codes: IAGP association of genotype and phenotype; ISO sequence orthology

Genes annotated directly (3):
- CASP3 (caspase 3): ISO PMID:29250764
- MT-TK (mitochondrially encoded tRNA lysine): IAGP from ClinVar PMID:12784281
- GPX3 (glutathione peroxidase 3): treatment, ISO PMID:24440694
